Organism: Drosophila melanogaster
Source: FlyEnrichr library GO Molecular Function 2018
Set type: genes annotated to a Gene Ontology molecular function

Genes (139):
abs Arf1 atl ATPsynCF6 ATPsynepsilonL ATPsynF brm cana CG10839 CG12010 CG1354 CG14443 CG14535 CG15399 CG1582 CG1598 CG17141 CG2656 CG32533 CG3335 CG4789 CG5276 CG7878 CG8500 CG8520
ck cmet cta Dbp21E2 eEFSec eRF3 Fign fzo Galphaf Galphai Galphao Galphaq Galphas glu Gtp-bp hay HBS1 Hsc70-1 Hsc70-2 Hsc70-3 Hsc70-4 Hsc70-5 Hsp68 Hsp70Aa Hsp70Ab
Hsp70Ba Hsp70Bb Hsp70Bc Ino80 jar kat-60L1 Khc Khc-73 Kif19A Klp10A Klp31E Klp54D Klp59C Klp59D Klp67A Klp68D mEFG1 mEFTu1 mEFTu2 Mi-2 mle Mlh1 mRRF2 Myo28B1 nod
Ns1 Ns2 Ns3 obe pav pnut Rab1 Rab2 Rab3 Rab32 Rab35 Rab39 Rab4 Rab5 Rab6 Rab7 Rab8 Rab9 Rab9D Rab9Db Rab9E RabX1 RabX2 RabX4 RabX5
RabX6 Rac1 Rac2 RagC-D Rala Ran Rap1 Rap2l rec RecQ4 RecQ5 Rgk1 Rgk2 Rgk3 Rhau Rho1 RhoBTB RhoL RhoU Ric Rpt3 Rpt3R Rpt5 Rpt6 Scp2
shi SMC2 SMC5 Spg7 SrpRbeta sub sun TER94 Trap1 Tsr1 unc-104 Vps4 XNP Xpd

Gene set: nucleoside-triphosphatase activity (GO:0017111)
